# hereditary spastic paraplegia 11

Organism: Homo sapiens
Source: Rat Genome Database disease ontology annotations
Evidence codes: EXP inferred from experiment; IAGP association of genotype and phenotype; ISS sequence or structural similarity

A hereditary spastic paraplegia that has material basis in mutation in the SPG11 gene on chromosome 15q21.

Genes annotated directly (135):
- ABCA4 (ATP binding cassette subfamily A member 4): IAGP from ClinVar PMID:11017087
- ACTN2 (actinin alpha 2): IAGP from ClinVar PMID:25741868
- ADAR (adenosine deaminase RNA specific): IAGP from ClinVar PMID:28492532
- ADCY5 (adenylate cyclase 5): IAGP from ClinVar PMID:11310626
- AGO2 (argonaute RISC catalytic component 2): IAGP from ClinVar PMID:25741868
- ALS2 (alsin Rho guanine nucleotide exchange factor ALS2): IAGP from ClinVar PMID:11586298; IAGP from ClinVar PMID:25741868
- ARHGEF9 (Cdc42 guanine nucleotide exchange factor 9): IAGP from ClinVar PMID:28492532
- ATM (ATM serine/threonine kinase): IAGP from ClinVar PMID:11526498
- ATP13A2 (ATPase cation transporting 13A2): IAGP from ClinVar; IAGP from ClinVar PMID:16964263; IAGP from ClinVar PMID:25741868
- ATP1A3 (ATPase Na+/K+ transporting subunit alpha 3): IAGP from ClinVar PMID:20301294; IAGP from ClinVar PMID:25624492
- BRAF (B-Raf proto-oncogene, serine/threonine kinase): IAGP from ClinVar PMID:17551924
- BRCA1 (BRCA1 DNA repair associated): IAGP from ClinVar PMID:15146557
- CACNA1A (calcium voltage-gated channel subunit alpha1 A): IAGP from ClinVar PMID:25741868
- CACNA1S (calcium voltage-gated channel subunit alpha1 S): IAGP from ClinVar PMID:25741868
- CAPN1 (calpain 1): IAGP from ClinVar PMID:25741868
- CASK (calcium/calmodulin dependent serine protein kinase): IAGP from ClinVar PMID:25741868
- CCDC88C (coiled-coil and HOOK domain protein 88C): IAGP from ClinVar PMID:18414213; IAGP from ClinVar PMID:25062847
- CEP41 (centrosomal protein 41): IAGP from ClinVar PMID:22246503
- CHCHD10 (coiled-coil-helix-coiled-coil-helix domain containing 10): IAGP from ClinVar PMID:24934289
- CHD3 (chromodomain helicase DNA binding protein 3): IAGP from ClinVar PMID:22495309
- CHD7 (chromodomain helicase DNA binding protein 7): IAGP from ClinVar PMID:17684005
- CIC (capicua transcriptional repressor): IAGP from ClinVar PMID:25741868
- CLCN1 (chloride voltage-gated channel 1): IAGP from ClinVar PMID:10430417; IAGP from ClinVar PMID:25741868
- CLCN4 (Cl-/H+ antiporter 4): IAGP from ClinVar PMID:28492532
- COL11A1 (collagen type XI alpha 1 chain): IAGP from ClinVar PMID:28492532
- COL2A1 (collagen type II alpha 1 chain): IAGP from ClinVar PMID:17078022
- COL4A1 (collagen type IV alpha 1 chain): IAGP from ClinVar PMID:17078022
- COL5A1 (collagen type V alpha 1 chain): IAGP from ClinVar PMID:25741868
- COL6A2 (collagen type VI alpha 2 chain): IAGP from ClinVar PMID:11381124; IAGP from ClinVar PMID:17886299
- COL6A3 (collagen type VI alpha 3 chain): IAGP from ClinVar PMID:15689448
- COL9A3 (collagen type IX alpha 3 chain): IAGP from ClinVar PMID:25741868
- COX20 (cytochrome c oxidase assembly factor COX20): IAGP from ClinVar PMID:25741868
- CP (ceruloplasmin): IAGP from ClinVar PMID:16629161
- CSMD1 (CUB and Sushi multiple domains 1): IAGP from ClinVar PMID:25741868
- CTNNB1 (catenin beta 1): IAGP from ClinVar PMID:23033978
- CUL4B (cullin 4B): IAGP from ClinVar PMID:25741868
- DARS2 (aspartyl-tRNA synthetase 2, mitochondrial): IAGP from ClinVar PMID:17384640
- DCX (doublecortin): IAGP from ClinVar PMID:10369164
- DHDDS (dehydrodolichyl diphosphate synthase subunit): IAGP from ClinVar PMID:28492532
- DMD (dystrophin): IAGP from ClinVar PMID:14695533
- DOK7 (docking protein 7): IAGP from ClinVar PMID:16794080; IAGP from ClinVar PMID:16917026
- DYNC1H1 (dynein cytoplasmic 1 heavy chain 1): IAGP from ClinVar PMID:18466635
- ECHS1 (enoyl-CoA hydratase, short chain 1): IAGP from ClinVar PMID:16199547
- EZH1 (enhancer of zeste 1 polycomb repressive complex 2 subunit): IAGP from ClinVar PMID:25741868
- FA2H (fatty acid 2-hydroxylase): IAGP from ClinVar PMID:15337768; IAGP from ClinVar PMID:25741868
- FGA (fibrinogen alpha chain): IAGP from ClinVar PMID:25741868
- FUS (FUS DNA/RNA binding protein): IAGP from ClinVar PMID:19251627
- GABRB2 (gamma-aminobutyric acid type A receptor subunit beta2): IAGP from ClinVar PMID:25741868
- GAMT (guanidinoacetate N-methyltransferase): IAGP from ClinVar PMID:15108290
- GARS1 (glycyl-tRNA synthetase 1): IAGP from ClinVar PMID:25741868
- GBE1 (1,4-alpha-glucan branching enzyme 1): IAGP from ClinVar PMID:14755501; IAGP from ClinVar PMID:25741868
- GLS (glutaminase): IAGP from ClinVar PMID:25741868
- GNB1 (G protein subunit beta 1): IAGP from ClinVar PMID:25741868
- GRIN1 (glutamate ionotropic receptor NMDA type subunit 1): IAGP from ClinVar PMID:25741868
- GRIN2B (glutamate ionotropic receptor NMDA type subunit 2B): IAGP from ClinVar PMID:25741868
- HFE (homeostatic iron regulator): IAGP from ClinVar PMID:10381492
- HNRNPDL (heterogeneous nuclear ribonucleoprotein D like): IAGP from ClinVar PMID:24647604
- HSPB1 (heat shock protein family B (small) member 1): IAGP from ClinVar PMID:22734906
- IFIH1 (interferon induced with helicase C domain 1): IAGP from ClinVar PMID:25620204
- IGHMBP2 (immunoglobulin mu DNA binding protein 2): IAGP from ClinVar PMID:25741868
- INO80 (INO80 complex ATPase subunit): IAGP from ClinVar PMID:25741868
- KCNB1 (potassium voltage-gated channel subfamily B member 1): IAGP from ClinVar PMID:1881453
- KCNC3 (potassium voltage-gated channel subfamily C member 3): IAGP from ClinVar PMID:28492532
- KCNJ2 (potassium inwardly rectifying channel subfamily J member 2): IAGP from ClinVar PMID:11371347
- KDM5C (lysine demethylase 5C): IAGP from ClinVar PMID:19826449
- KIF1A (kinesin family member 1A): IAGP from ClinVar PMID:25265257; IAGP from ClinVar PMID:25741868
- KIF4A (kinesin family member 4A): IAGP from ClinVar PMID:25741868
- KIRREL3 (kirre like nephrin family adhesion molecule 3): IAGP from ClinVar PMID:25741868
- KMT2E (lysine methyltransferase 2E (inactive)): IAGP from ClinVar PMID:25741868
- LMNA (lamin A/C): IAGP from ClinVar PMID:25741868
- LOC126862571: IAGP from ClinVar PMID:15146557
- LRP5 (LDL receptor related protein 5): IAGP from ClinVar PMID:25741868
- MAGEL2 (MAGE family member L2): IAGP from ClinVar PMID:27195816
- MBOAT7 (membrane bound acylglycerophosphatidylinositol O-acyltransferase MBOAT7): IAGP from ClinVar PMID:25741868
- MED12 (mediator complex subunit 12): IAGP from ClinVar; IAGP from ClinVar PMID:25741868
- MEF2C (myocyte enhancer factor 2C): IAGP from ClinVar PMID:25741868
- MFSD8 (major facilitator superfamily domain containing 8): IAGP from ClinVar PMID:17564970
- MRPS34 (mitochondrial ribosomal protein S34): IAGP from ClinVar PMID:25741868
- MSTO1 (misato mitochondrial distribution and morphology regulator 1): IAGP from ClinVar PMID:25741868
- MT-ATP6 (mitochondrially encoded ATP synthase 6): IAGP from ClinVar PMID:11198506; IAGP from ClinVar PMID:19626676
- MT-ND4 (mitochondrially encoded NADH dehydrogenase 4): IAGP from ClinVar PMID:14581685
- MT-TH (mitochondrially encoded tRNA histidine): IAGP from ClinVar PMID:31965079
- MT-TK (mitochondrially encoded tRNA lysine): IAGP from ClinVar PMID:12784281
- MVK (mevalonate kinase): IAGP from ClinVar PMID:10369261
- MYO7A (myosin VIIA): IAGP from ClinVar PMID:25404053
- NAA15 (N-alpha-acetyltransferase 15, NatA auxiliary subunit): IAGP from ClinVar PMID:25741868
- NDUFAF6 (NADH:ubiquinone oxidoreductase complex assembly factor 6): IAGP from ClinVar PMID:25741868
- NHS (NHS actin remodeling regulator): IAGP from ClinVar PMID:14564667
- NONO (non-POU domain containing octamer binding): IAGP from ClinVar PMID:25741868
- NSD2 (nuclear receptor binding SET domain protein 2): IAGP from ClinVar PMID:25741868
- NUBPL (NUBP iron-sulfur cluster assembly factor, mitochondrial): IAGP from ClinVar PMID:20818383
- NUDT2 (nudix hydrolase 2): IAGP from ClinVar PMID:25741868
- NUS1 (NUS1 dehydrodolichyl diphosphate synthase subunit): IAGP from ClinVar PMID:25741868
- OPA1 (OPA1 mitochondrial dynamin like GTPase): IAGP from ClinVar PMID:17722006
- PAX5 (paired box 5): IAGP from ClinVar; IAGP from ClinVar PMID:35094443
- PDHA1 (pyruvate dehydrogenase E1 subunit alpha 1): IAGP from ClinVar PMID:20958858
- PIEZO2 (piezo type mechanosensitive ion channel component 2): IAGP from ClinVar PMID:25741868
- PLA2G6 (phospholipase A2 group VI): IAGP from ClinVar PMID:16783378
- POLG (DNA polymerase gamma, catalytic subunit): IAGP from ClinVar PMID:15477547; IAGP from ClinVar PMID:26467025
- POLR3A (RNA polymerase III subunit A): IAGP from ClinVar PMID:25339210; IAGP from ClinVar PMID:25741868
- PTEN (phosphatase and tensin homolog): IAGP from ClinVar PMID:10555148
- PUF60 (poly(U) binding splicing factor 60): IAGP from ClinVar PMID:25741868
- RTN4IP1 (reticulon 4 interacting protein 1): IAGP from ClinVar PMID:28492532
- RYR1 (ryanodine receptor 1): IAGP from ClinVar PMID:20583297
- SACS (sacsin molecular chaperone): IAGP from ClinVar PMID:18465152; IAGP from ClinVar PMID:25741868
- SCN2A (sodium voltage-gated channel alpha subunit 2): IAGP from ClinVar PMID:25741868
- SLC34A3 (solute carrier family 34 member 3): IAGP from ClinVar PMID:16358214
- SLC6A1 (solute carrier family 6 member 1): IAGP from ClinVar PMID:25741868
- SMARCA4 (SWI/SNF related BAF chromatin remodeling complex subunit ATPase 4): IAGP from ClinVar PMID:25741868
- SPAST (spastin): IAGP from ClinVar PMID:11843700
- SPG11 (SPG11 vesicle trafficking associated, spatacsin): EXP from CTD; IAGP from ClinVar; IAGP from OMIM; 39 more
- SPG7 (SPG7 matrix AAA peptidase subunit, paraplegin): IAGP from ClinVar PMID:16534102; IAGP from ClinVar PMID:18200586
- SPOP (speckle type BTB/POZ protein): IAGP from ClinVar PMID:25741868
- SPTAN1 (spectrin alpha, non-erythrocytic 1): IAGP from ClinVar PMID:25741868
- STUB1 (STIP1 homology and U-box containing protein 1): IAGP from ClinVar PMID:10330192
- TBC1D24 (TBC1 domain family member 24): IAGP from ClinVar PMID:16855591; IAGP from ClinVar PMID:23526554
- TBCD (tubulin folding cofactor D): IAGP from ClinVar PMID:25741868
- TBCK (TBC1 domain containing kinase): IAGP from ClinVar PMID:25741868
- TBR1 (T-box brain transcription factor 1): IAGP from ClinVar PMID:25741868
- TCEAL1 (transcription elongation factor A like 1): IAGP from ClinVar PMID:25741868
- TFG (trafficking from ER to golgi regulator): IAGP from ClinVar PMID:23479643
- TGFB1 (transforming growth factor beta 1): IAGP from ClinVar PMID:10973241
- THAP1 (THAP domain containing 1): IAGP from ClinVar PMID:25741868
- TMCO1 (transmembrane and coiled-coil domains 1): IAGP from ClinVar PMID:25741868
- TOMM70 (translocase of outer mitochondrial membrane 70): IAGP from ClinVar PMID:25741868
- TRMU (tRNA mitochondrial 2-thiouridylase): IAGP from ClinVar PMID:19732863
- TRPV4 (transient receptor potential cation channel subfamily V member 4): IAGP from ClinVar PMID:10463355; IAGP from ClinVar PMID:20037587; IAGP from ClinVar PMID:28492532
- TTN (titin): IAGP from ClinVar PMID:23396983; IAGP from ClinVar PMID:23861362; IAGP from ClinVar PMID:25741868
- TUBA1A (tubulin alpha 1a): IAGP from ClinVar PMID:23361065
- UBAP1 (ubiquitin associated protein 1): IAGP from ClinVar PMID:25741868
- UBE3A (ubiquitin protein ligase E3A): IAGP from ClinVar PMID:25212744
- VPS13A (vacuolar protein sorting 13 homolog A): IAGP from ClinVar PMID:25741868
- VPS13D (vacuolar protein sorting 13 homolog D): IAGP from ClinVar PMID:25741868
- WASHC5 (WASH complex subunit 5): IAGP from ClinVar PMID:25741868
- YARS1 (tyrosyl-tRNA synthetase 1): IAGP from ClinVar PMID:25741868

Genes annotated directly: IAGP from ClinVar (24):
ARID1B, ARSB, ATP7A, BDP1, CREBBP, DHX30, DNM1, EHMT1, ELOVL4, FAT4, FGFR1, FLNA, KMT2B, MT-CO1, MYH7, PMPCB, PRKCE, SAMHD1, SATB2, SLC6A3, SNRNP200, STT3A, TAF1, USP9X

Identifier: DOID:0110764
Synonyms: autosomal recessive spastic paraplegia 11; autosomal recessive spastic paraplegia complicated with thin corpus callosum; autosomal recessive spastic paraplegia type 11; autosomal recessive spastic paraplegia with mental impairment and thin corpus callosum; Hsp-Tcc; Nakamura-Osame syndrome
Parent terms: is a autosomal recessive disease; is a intellectual disability; is a syndrome; is a hereditary spastic paraplegia; is a Agenesis of Corpus Callosum
